Mup18
Mus musculus, miEAA, miRTarBase mature

microRNAs (11):
mmu-miR-1187, mmu-miR-1933-5p, mmu-miR-3088-3p, mmu-miR-433-3p, mmu-miR-466a-5p, mmu-miR-466d-5p, mmu-miR-466e-5p, mmu-miR-466i-5p, mmu-miR-466k, mmu-miR-466l-5p, mmu-miR-466p-5p
